# Impaired Eosinophil Recruitment MP:0008723

Organism: Mus musculus
Source: Enrichr library MGI Mammalian Phenotype Level 4 2024
Set type: genes associated with a phenotype
Resource: http://www.informatics.jax.org/

Genes (16):
- Il13 (interleukin 13)
- Fcer2a (Fc receptor, IgE, low affinity II, alpha polypeptide)
- Il4 (interleukin 4)
- Ccl11 (C-C motif chemokine ligand 11)
- Tpsab1 (tryptase alpha/beta 1)
- Ptgdr2 (prostaglandin D2 receptor 2)
- Ccr6 (C-C motif chemokine receptor 6)
- Kdm6b (KDM1 lysine (K)-specific demethylase 6B)
- Retnlb (resistin like beta)
- Stat6 (signal transducer and activator of transcription 6)
- Hpse (heparanase)
- Selp (selectin, platelet)
- Ccr3 (C-C motif chemokine receptor 3)
- Ltb4r1 (leukotriene B4 receptor 1)
- Il21r (interleukin 21 receptor)
- Chi3l1 (chitinase 3 like 1)
